# L-serine transport

Organism: Gallus gallus
Source: Gene Ontology annotations
Aspect: biological process
Evidence codes: IBA biological aspect of ancestor; IEA electronic annotation

The directed movement of L-serine, the L-enantiomer of 2-amino-3-hydroxypropanoic acid, into, out of or within a cell, or between cells, by means of some agent such as a transporter or pore.

Genes annotated directly (2):
- SFXN3 (sideroflexin 3): involved in, IEA
- SLC1A4 (solute carrier family 1 member 4): involved in, IBA; IEA

Further genes annotated to more specific terms (1):
SLC38A2

Identifier: GO:0015825
Parent terms: is a L-amino acid transport; is a serine transport
Child terms with annotated genes: L-serine import across plasma membrane (2)
